Structure: skeletal muscle satellite cell
Species: Danio rerio
Database: Alliance of Genome Resources curated wild-type expression
Description: An elongated, spindle-shaped, quiescent myoblast lying in close contact with adult skeletal muscle. They are thought to play a role in muscle repair and regeneration.
Identifier: ZFA:0009272
Synonyms: skeletal muscle satellite cells
Parent terms: is a skeletal muscle myoblast
Aspect: zebrafish anatomy

Genes expressed here (4):
- asb11 (ankyrin repeat and SOCS box containing 11): (Adult, immunohistochemistry) PMID:22512762
- pou3f3a (POU class 3 homeobox 3a): (Adult, RNA in situ) PMID:9507055
- rbfox1l (RNA binding fox-1 homolog 1, like): (Juvenile:Days 45-89, immunohistochemistry) PMID:28279710; (Adult, immunohistochemistry) PMID:28279710
- rbfox2 (RNA binding fox-1 homolog 2): (Adult, immunohistochemistry) PMID:28279710; (Juvenile:Days 45-89, immunohistochemistry) PMID:28279710
